AIZ(WBbt:0005836)
Caenorhabditis elegans, WormEnrichr library Anatomic Associations WormBase 2018

Set type: genes associated with an anatomical structure

Genes (17):
- acc-2 (Acetylcholine-gated chloride channel subunit acc-2)
- cam-1 (Tyrosine-protein kinase receptor cam-1)
- cnb-1 (EF-hand domain-containing protein;Protein phosphatase 2B regulatory subunit cnb-1)
- coel-1 (Tubulin-specific chaperone cofactor E-like protein)
- eat-4 (Major facilitator superfamily (MFS) profile domain-containing protein;putative vesicular glutamate transporter eat-4)
- flp-22 (SPSAKWMRF-amide 3)
- gtr-1 (G_PROTEIN_RECEP_F1_2 domain-containing protein)
- inx-19 (Innexin-19)
- kal-1 (WAP-type 'four-disulfide core)
- kin-29 (Serine/threonine-protein kinase kin-29)
- lin-11 (Protein lin-11)
- mod-1 (Serotonin-gated chloride channel mod-1)
- npr-2 (G-protein coupled receptors family 1 profile domain-containing protein)
- ntc-1 (Nematocin)
- pkc-1 (Protein kinase C;Protein kinase C-like 1B)
- ser-2 (G-protein coupled receptors family 1 profile domain-containing protein;Tyramine receptor Ser-2)
- tax-6 (Serine/threonine-protein phosphatase 2B catalytic subunit)
